Organism: Homo sapiens
Source: Probes & Drugs

Targets (24):
- HCAR1 (hydroxycarboxylic acid receptor 1): agonist
- GABRA2 (gamma-aminobutyric acid type A receptor subunit alpha2): biochemical pActivity 5.37
- GABBR1 (gamma-aminobutyric acid type B receptor subunit 1): modulator
- GABRQ (gamma-aminobutyric acid type A receptor subunit theta): biochemical pActivity 5.37
- CAMK2A (calcium/calmodulin dependent protein kinase II alpha): biochemical pActivity 5.37; cellular pActivity 4.29
- GABRA5 (gamma-aminobutyric acid type A receptor subunit alpha5): biochemical pActivity 5.37
- GABRB3 (gamma-aminobutyric acid type A receptor subunit beta3): biochemical pActivity 5.37
- GABRA1 (gamma-aminobutyric acid type A receptor subunit alpha1): biochemical pActivity 5.37
- GABBR2 (gamma-aminobutyric acid type B receptor subunit 2): modulator
- KCTD12 (potassium channel tetramerization domain containing 12): partial agonist
- GABRG2 (gamma-aminobutyric acid type A receptor subunit gamma2): biochemical pActivity 5.37
- SLC52A2 (solute carrier family 52 member 2): agonist
- GABRA4 (gamma-aminobutyric acid type A receptor subunit alpha4): biochemical pActivity 5.37
- GABRD (gamma-aminobutyric acid type A receptor subunit delta): biochemical pActivity 5.37
- GABRP (gamma-aminobutyric acid type A receptor subunit pi): biochemical pActivity 5.37
- GABRG3 (gamma-aminobutyric acid type A receptor subunit gamma3): biochemical pActivity 5.37
- GABRE (gamma-aminobutyric acid type A receptor subunit epsilon): biochemical pActivity 5.37
- GABRB2 (gamma-aminobutyric acid type A receptor subunit beta2): biochemical pActivity 5.37
- GABRB1 (gamma-aminobutyric acid type A receptor subunit beta1): biochemical pActivity 5.37
- GABRA6 (gamma-aminobutyric acid type A receptor subunit alpha6): biochemical pActivity 5.37
- KCTD16 (potassium channel tetramerization domain containing 16): partial agonist
- GABRA3 (gamma-aminobutyric acid type A receptor subunit alpha3): biochemical pActivity 5.37
- GABRG1 (gamma-aminobutyric acid type A receptor subunit gamma1): biochemical pActivity 5.37
- KCTD8 (potassium channel tetramerization domain containing 8): partial agonist

Compound: gamma-Hydroxybutyric acid
